Organism: Nakaseomyces glabratus CBS 138
Source: Gene Ontology annotations
Aspect: biological process
Evidence codes: IEA electronic annotation

Genes annotated directly: acts upstream of or within, IEA (6):
- CAGL0F07491g
- CAGL0G09735g
- CAGL0K02783g
- CAGL0L07788g
- CAP2 (F-actin-capping protein subunit beta)
- COF1 (cofilin)

GO term: mitotic actomyosin contractile ring assembly
Any actomyosin contractile ring assembly that is involved in mitotic cytokinesis.
Identifier: GO:1903475
Synonyms: actomyosin contractile ring assembly involved in cytokinesis after mitosis; contractile ring assembly involved in mitotic cytokinesis; cytokinesis, actomyosin contractile ring assembly involved in mitotic cytokinesis
Parent terms: is a actomyosin contractile ring assembly; is a assembly of actomyosin apparatus involved in mitotic cytokinesis
